Lung_Ma08_378genes
Homo sapiens, GeneSigDB

SuppTable1. Down-regulated genes in the nm23-H1 siRNA-transfected cells

Tissue: Lung
Study organism: Human
Platform: affy_U133Plus2
Source paper: PMID 18440302, SuppTable11

Genes (281):
PSAP, LINC00467, PPP1R12A, IFT43, CNRIP1, ANKS1A, H2AZ2, PCTP, KIF21A, GBA1, VPS33A, LZTFL1, PLA2G4A, OCRL, SLC39A11, NEURL1B, DPH6, PAFAH1B2, GM2A, DNAAF9, DHFR2, PRXL2A, ADD3, PRELID3B, ID2,
AC016697.3, LINC00470, PPL, GPR107, DHX35, HDAC5, CACNA2D1, MED8, RBMS1, MICB, SLC7A11, CMTM3, CREBRF, SEC23B, EIF4EBP2, MMUT, HCFC1R1, TPD52, KCTD20, SKP1, NAPEPLD, PPP2R1B, RASA2, KPNA5, KEAP1,
RUBCN, APPBP2, PNPO, MACROH2A1, TMF1, NLRX1, FAM222B, AJUBA, VTI1B, KLHL27, C2orf68, PEG10, RP11-175O19.4, EFCAB14, VPS13B, RNF141, F11R, RFX5, IDE, RALA, KLHL15, NEU1, ARPP19, LANCL1, KIAA1143,
TMEM106B, LMLN, ZNF462, CELF1, PPP1R2, GCNT2, MIDEAS, ERG28, MDM2, BTN3A3, SENP2, LEPROTL1, MOSPD2, PIGP, RAP2C, TBCEL, NUFIP2, AREL1, ARL8B, ZNF717, CDH1, MFAP3, DIXDC1, LONRF1, DSTYK,
ANKRA2, FIGN, LRCH3, FBXL20, AC139495.1, E2F5, KLHL28, MSANTD4, GSK3B, RCOR3, NECAP1, BNIP2, MBTPS2, ANAPC16, MAPRE2, ZNF827, DSC2, GNPDA1, MBD6, CPT2, RP4-717I23.3, G2E3, ZDHHC4, KLHL12, MTMR9,
MICA, STX12, CDS2, DNAL1, GOLPH3L, POMZP3, BCAP29, MAT2B, ACOT13, ZBTB41, GABARAPL3, COIL, MALAT1, WIPI2, KANSL3, FZD6, ABHD18, CETN2, PTPN4, GIN1, BCHE, FBXO28, TIMP2, VEGFC, SCD,
PLEKHA1, SUMF1, TCAF1, TCEAL4, DAG1, SLC16A14, DCP2, FAM234B, SLC17A5, ARHGAP1, NME1-NME2, CDKN1B, RAB22A, PLAGL1, CCNYL1, SYNRG, INSIG1, CCDC167, CMTM4, FBXW7, BEX1, CDK19, TRIM44, PSPC1, NRAS,
NME6, UBN2, FBXO33, PGAP4, M6PR, IGSF3, AGA, VAPB, RBFOX2, TDG, BTN3A1, RP1-239B22.1, ENOX2, AC004381.6, NFATC2, DENND1B, ERLIN2, PCMTD1, TGOLN2, PPCDC, NFS1, DNAJC19, LARS2, SAMTOR, ATPAF1,
TNRC6B, PDCD4, KLHDC3, SCML2, SLC25A15, TTPAL, NR3C1, IMPACT, SREK1, BBX, COX15, HMGCL, FAM13A, ATP6V1B2, FAM114A2, RP11-16F15.1, XXBAC-B562F10.11, ATP10D, PIGV, CLOCK, STK40, ADAM17, NHLRC3, ARHGAP19, TGFBR3,
DCAF16, MECP2, WDR11, BTN3A2, TBL1X, MBLAC2, DNMT3B, AL121758.1, SUN3, TMEM245, LIN28B, KCTD2, ACBD5, TSC1, UNKL, PSMD5, TRIM68, KPNA6, EIF2AK1, TMTC4, CHMP2B, ABI2, HMGCR, HDHD2, PTCH1,
NUP43, CEP63, MIGA1, DNAJB4, ZFYVE26, DCTN5, CUX1, U2SURP, RRAGD, ZNF362, MYLIP, KIF3B, MAP2, DTNA, CHIC1, BBIP1, PREPL, ANKFY1, DENND6A, PLAGL2, GSTZ1, CEP44, ATG10, CDC45, CSTB,
PPM1E, NDUFA7, ASAH1, RMND5A, LRRC40, ITGBL1
